Organism: Homo sapiens
Source: Harmonizome dataset GeneRIF Biological Term Annotations
Set type: biological term
Association: gene-biological term associations from literature-supported statements describing functions of genes
Measurement: association by literature curation

Genes (13):
ACTA1, APOE, APP, CCND1, CTSD, EPO, EPOR, ERBB2, MYC, SERPINF1, TF, TFRC, TP53

Gene list: aluminum
